Organism: Homo sapiens
Source: Gene Ontology annotations
Aspect: biological process
Evidence codes: IEA electronic annotation; ISS sequence or structural similarity

Genes annotated directly (2):
- NRP2 (neuropilin 2): involved in, ISS
- SEMA3A (semaphorin 3A): involved in, ISS

Genes annotated directly: involved in, ISS; IEA (4):
PLXNA3, PLXNA4, NRP1, SEMA3F

GO term: branchiomotor neuron axon guidance
The process in which a branchiomotor neuron growth cone is directed to a specific target site. Branchiomotor neurons are located in the hindbrain and innervate branchial arch-derived muscles that control jaw movements, facial expression, the larynx, and the pharynx.
Identifier: GO:0021785
Synonyms: BMN axon guidance; branchial motor axon guidance; special visceral motor neuron axon guidance
Parent terms: is a motor neuron axon guidance
